Organism: Mus musculus
Source: Mouse Genome Informatics, Mammalian Phenotype annotations of single-gene genotypes

Genes whose perturbation gives this phenotype (1):
- Drd2 (dopamine receptor D2): Drd2<tm1Ebo>/Drd2<tm1Ebo> PMID:9247268

Phenotype: decreased lactotroph cell size
reduced growth or small size of the acidophilic cells of the anterior pituitary that produce prolactin
Identifier: MP:0008423
Synonyms: decreased epsilon-acidophil size; decreased lactotrope size; decreased lactotropic cell size; decreased mammotrope size; decreased mammotroph size; decreased mammotrophic cell size
Parent terms: is a abnormal lactotroph morphology
